Structure: SM3R.app
Species: Caenorhabditis elegans
Database: Alliance of Genome Resources curated wild-type expression
Description: post-embryonic cell of pedigree SM3R.app
Identifier: WBbt:0007352
Parent terms: is a post-embryonic cell

Genes expressed here (1):
- dig-1 (Mesocentin): (Nematoda Life Stage, in situ reporter) PMID:16887823
